negative regulation of cardiac myofibril assembly (GO:1905305)
Mus musculus, miEAA, GO Annotations indirect mature

microRNAs (8):
mmu-miR-122-5p mmu-miR-146b-5p mmu-miR-15a-5p mmu-miR-23b-3p mmu-miR-24-3p mmu-miR-26a-5p mmu-miR-27b-3p mmu-miR-324-3p
